Organism: Homo sapiens
Source: Harmonizome dataset GO Biological Process Annotations 2025
Set type: biological process
Association: gene-biological process associations from curated gene annotations
Measurement: association by literature curation

Genes (9):
CCDC15, CEP295, VPS4B, CPAP, POC5, CEP120, POC1B, CHMP2A, PPP1R35

Gene set: regulation of centriole elongation
Any process that modulates the frequency, rate or extent of centriole elongation. (Gene Ontology, GO_1903722)
Link: http://amigo.geneontology.org/amigo/term/GO:1903722
